Organism: Homo sapiens
Source: MSigDB 2026.2.Hs, GO biological process

Members (132):
PARP1 GMNN TENT4B DYNLL1 TP53 ATR STN1 GNL3L NPPC CDC6 UBQLN4 POT1 DUSP1 TNKS MSH6 XRN1 DFFA GTPBP4 HNRNPA1 BLM SENP3 SRC RNF169 TP53BP1 KLHL15
FBH1 EXOSC10 ANKRD1 CTC1 H1-7 PDS5A DACH1 LIG3 DFFB TNKS2 HELB ABL1 WAPL SHLD3 H1-10 TIMELESS HMGA2 S100A11 PML PLK1 NIBAN2 SLFN11 CYREN TERF2IP ENPP7
PIF1 XRCC5 H1-2 SLX4 H1-1 OGG1 XRCC1 AUNIP TERF1 MSH2 H1-0 H1-8 NUDT16L1 TERF2 GDF2 CGAS RAD17 PINX1 TINF2 TSPYL2 MAGEF1 TWIST1 TIPIN MAD2L2 SLX1B
FIRRM RPS3 HNRNPC PARPBP CDKN1A SHLD1 FIGNL1 ERCC6 BCL6 LRR1 HSF1 RBX1 ANKLE1 ELOC FANCB SLX1A POLQ SUB1 NBN ACD RIF1 HCRT RTEL1 TEN1 C1QBP
MIR221 MRE11 ATM RAD50 CUL2 H1-3 H1-4 ELOB ZSCAN4 CDT1 ERCC1 MCRS1 KAT5 KMT5A NAT10 MSH3 DCP2 SMCHD1 H1-6 ERCC4 FBXO5 H1-9P HNRNPU SHLD2 H1-5
PARP3 KCNK2 RADX SMG6 OTUB1 CSNK2A1 TFIP11

Set: GOBP_NEGATIVE_REGULATION_OF_DNA_METABOLIC_PROCESS
negative regulation of DNA metabolic process
Exact source: GO:0051053
